# gliosarcoma

Organism: Rattus norvegicus
Source: Rat Genome Database disease ontology annotations
Evidence codes: IEP expression pattern; ISO sequence orthology

A gliomablastoma that is characterized by a biphasic tissue pattern with alternating areas displaying glial and mesenchymal differentiation.

Genes annotated directly (8):
- Ccl2 (C-C motif chemokine ligand 2): severity, ISO PMID:7489565
- Cyp2b3 (cytochrome P450, family 2, subfamily b, polypeptide 3): ISO from CTD PMID:11389073
- Cyp2c11 (cytochrome P450, subfamily 2, polypeptide 11): ISO from CTD PMID:9766669
- Plau (plasminogen activator, urokinase): severity, ISO PMID:20606645
- Por (cytochrome p450 oxidoreductase): ISO from CTD PMID:9766669
- Ptgs1 (prostaglandin-endoperoxide synthase 1): IEP PMID:10229132
- Ptgs2 (prostaglandin-endoperoxide synthase 2): IEP PMID:10229132
- Vegfa (vascular endothelial growth factor A): ISO from CTD PMID:16533777

Identifier: DOID:3071
Synonyms: glioblastoma with sarcomatous component; gliosarcomas; sarcomatous glioma; sarcomatous gliomas
Parent terms: is a glioblastoma
